Organism: Mus musculus
Source: miEAA, miRTarBase mature

microRNAs (2):
mmu-miR-297a-5p mmu-miR-124-3p

microRNA set: Leprotl1
